# prostate gland dorsolateral lobe hyperplasia

Organism: Mus musculus
Source: Mouse Genome Informatics, Mammalian Phenotype annotations of single-gene genotypes

increase in the number of normal cells in normal arrangement in the prostate gland dorsolateral lobe, typically resulting in increased size

Genes whose perturbation gives this phenotype (5):
- Acp3 (acid phosphatase 3): Acp3<tm1Pivi>/Acp3<tm1Pivi> PMID:24039861
- Cyp19a1 (cytochrome P450, family 19, subfamily a, polypeptide 1): Cyp19a1<tm1Esi>/Cyp19a1<tm1Esi> PMID:11356695
- Elac2 (elaC ribonuclease Z 2): Elac2<em1Afi>/Elac2<em1Afi> PMID:37093546
- Nkx3-1 (NK3 homeobox 1): Nkx3-1<tm1Hha>/Nkx3-1<tm1Hha> PMID:10906459; Nkx3-1<tm1Hha>/Nkx3-1<+> PMID:10906459; Nkx3-1<tm1Mms>/Nkx3-1<tm1Mms> PMID:10215624
- Pten (phosphatase and tensin homolog): Pten<tm1Ppp>/Pten<tm2Ppp> PMID:14691534

Identifier: MP:0031369
Synonyms: DLP hyperplasia; dorsolateral prostate hyperplasia; hyperplastic dorsolateral prostate lobe; hyperplastic prostate gland dorsolateral lobe
Parent terms: is a enlarged prostate gland dorsolateral lobe
